xylulose metabolic process
Saccharomyces cerevisiae S288C, Gene Ontology annotations

The chemical reactions and pathways involving xylulose, the ketopentose threo-2-pentulose.

Identifier: GO:0005997
Synonyms: xylulose metabolism
Parent terms: is a pentose metabolic process
Child terms with annotated genes: xylulose catabolic process (1); xylulose biosynthetic process (1)
Aspect: biological process
Evidence codes: IBA biological aspect of ancestor

Genes annotated directly (1):
- XKS1 (xylulokinase): involved in, IBA

Further genes annotated to more specific terms (1):
- XYL2 (D-xylulose reductase XYL2)
